Varicose Ulcer
Homo sapiens, Enrichr library DisGeNET

Set type: genes associated with a disease
Resource: https://www.disgenet.org

Genes (34):
ATF3 BAX BCL2 BLOC1S2 CASP3 CD44 COX8A CSTA ESR1 ESR2 F13A1 F13B FAS FASLG FOXC2 GADD45B HFE HIF1A MCC MMP12 MMP13 MMP2 MMP9 MYC NRP1
PGF S100A8 SDC4 SLC40A1 SMAD7 TGFB1 TP53 VEGFA ZFP36L1
